# BIOCARTA_ERK_PATHWAY

Organism: Mus musculus
Source: MSigDB 2026.2.Mm, BioCarta pathways

Erk1/Erk2 Mapk Signaling pathway. The p44/42 MAP Kinase pathway consists of a protein kinase cascade linking growth and differentiation signals with transcription in the nucleus. Growth factor receptors and tyrosine kinases activate Ras which in turn activates c-Raf, MEK, and MAP kinase. Activated p44/42 MAP Kinase translocates to the nucleus and activates transcription by phosphorylation of kinases such as p90 RSK, MSK, and transcription factors such as ELK-1 and Stat3. The importance of this pathway in both growth control and development has been demonstrated via the transforming properties of various mutant forms of Ras, Raf, MEK and by their effects on development. Signal amplification and the potential for crosstalk appear to be important features of this regulatory network.

Members (27):
Egfr, Elk1, Gnas, Grb2, Hras, Igf1r, Itgb1, Klk1b3, Klk1b4, Map2k1, Map2k2, Mapk1, Mapk3, Mknk1, Mknk2, Myc, Ngf, Ngfr, Pdgfra, Ppp2ca, Ptprr, Raf1, Rps6ka1, Rps6ka5, Shc1,
Sos1, Stat3
